hepatic sinusoid
Danio rerio, ZFIN single-gene phenotypes, by affected structure or process

Wide thin-walled blood vessels in the liver. The terminal branches of the hepatic portal vein and hepatic artery empty into the sinusoids where the blood mixes. In mammals they have neither venous or arterial markers.  Sinusoids are scattered throughout the parenchyma and appear small and round.

Identifier: ZFA:0005091
Synonyms: hepatic sinusoids
Parent terms: is a anatomical entity; is a blood vessel; part of liver; part of trunk vasculature
Aspect: zebrafish anatomy

Genes whose perturbation gives this phenotype (6):
- cdipt (CDP-diacylglycerol--inositol 3-phosphatidyltransferase (phosphatidylinositol synthase)): (decreased size) cdipt<hi559Tg/hi559Tg> ZDB-PUB-110517-2
- arnt2 (aryl hydrocarbon receptor nuclear translocator 2): (increased size) arnt2<hi1715Tg/hi1715Tg> ZDB-PUB-090422-17; (morphology) arnt2<hi1715Tg/hi1715Tg> ZDB-PUB-090422-17; (blood increased volume) arnt2<hi1715Tg/hi1715Tg> ZDB-PUB-090422-17
- npas4l (neuronal PAS domain protein 4 like): (aplastic) npas4l<s5/s5>; gz15Tg/gz15Tg ZDB-PUB-080922-7; (aplastic) npas4l<s5/s5>; gz15Tg/gz15Tg; y1Tg ZDB-PUB-080922-7
- tnnt2a (troponin T type 2a (cardiac)): (aplastic) gz15Tg; y1Tg + MO1-tnnt2a ZDB-PUB-080922-7; (aplastic) gz15Tg/gz15Tg + MO1-tnnt2a ZDB-PUB-080922-7
- unm_m73: (increased accumulation nucleate erythrocyte) unm_m73<m73/m73> (AB) ZDB-PUB-970210-28
- bef: (condensed) bef<m362/m362> (AB) ZDB-PUB-970210-28
